# SREBF1 HEPG2 HG19

Organism: Homo sapiens
Source: ChEA3, ENCODE ChIP-seq library
Content: genes bound by the factor in one ENCODE ChIP-seq experiment

Putative targets (457):
AAGAB, AANAT, AARSD1, ABI2, ACAP2, ACAT2, ACLY, ACOT1, ACSL3, ACSL4, ACSS2, ADGRF3, ADIPOR2, AFG3L2, AGPAT1, AGPAT5, AHI1, AHI1-DT, AKAP8L, AKT1S1, ALDOA, ALS2, ANKHD1, ANKHD1-EIF4EBP3, ANKZF1,
ANXA7, AP1S1, AP5Z1, APOA2, ARFGAP2, ARFIP1, ARFIP2, ARHGAP21, ARL4A, ARMC5, ARMC9, ARRDC4, ARSD, ASB7, ATG9A, ATP5MGL, ATP6AP1, ATP6V1G1, AZIN2, BBS1, BHLHE40, BIVM, BLOC1S3, BLZF1, CABIN1,
CAMKMT, CASC2, CCSER2, CD164, CD46, CDKN1A, CENPI, CENPQ, CEP112, CEP41, CETN2, CFAP144, CFAP184, CFAP221, CFAP36, CFAP43, CFAP53, CHCHD3, CHD4, CHP1, CHURC1, CHURC1-FNTB, CLCN6, CNDP2, CNN3,
COX19, CRYZL1, CSNK1G2, CUTA, CXADR, CYB5A, CYB5B, CYC1, CYCS, CYP4F2, CYP51A1, CYTH2, DAD1, DBF4, DBI, DCAF11, DCAF15, DCAF6, DCTN5, DHCR24, DHCR7, DLAT, DMWD, DNAAF1, DPCD,
DPEP2, DVL2, DYNC2H1, DYNC2I1, DYNC2LI1, DYNLRB2, DYRK1A, E2F3, E4F1, EBP, ECH1, EFHC1, EIF2AK3, EIF5B, EMBP1, ENSA, ESD, ETNK1, EXD1, FABP1, FADS1, FADS2, FAM117A, FAM120B, FAM161A,
FASN, FBXL12, FBXO31, FDFT1, FDPS, FGFR4, FLVCR1, FLVCR1-DT, FOXA1, FOXJ1, FOXK2, FOXN2, G3BP1, GALNS, GATAD2A, GET3, GGA2, GLO1, GM2A, GMEB2, GTF2E2, H1-10, H1-10-AS1, HABP4, HCFC1R1,
HES6, HIF1A, HMG20B, HMGCR, HMGCS1, HMGN2, HNRNPL, HOMEZ, HSD11B1L, HSD17B12, HSD17B7, HSD17B7P2, HSDL1, HSP90B1, HYAL3, IBTK, IDH1, IDI1, IFT122, IFT54, IFT70A, IL17B, INSIG2, IQCC, IQCE,
IQCH, ITSN1, JAM3, JUND, KAT7, KCNQ1OT1, KIF24, KIF3C, KLF11, KLF6, KLF7, KLHL26, LAMTOR1, LBR, LDLR, LENG1, LINS1, LIPA, LIPG, LMBRD1, LONRF1, LPCAT3, LRIF1, LRP8, LRPAP1,
LRRC46, LRRC49, LRRC73, LSS, LZTFL1, MAFA, MAMSTR, MAP1LC3B, MAP3K3, MAPK6, MAPRE3, MARCHF8, MBD4, MCM3AP-AS1, MED29, MFSD11, MGAT2, MGST1, MID1IP1, MIMS1, MIMT1, MIR1908, MIR3188, MIR3615, MIR3652,
MIR4309, MIR636, MIR639, MIR92B, MLXIPL, MMAB, MMUT, MOK, MORN4, MPC1, MPC2, MPV17L2, MRPL10, MRPL23-AS1, MRPS15, MSMO1, MTFR2, MTHFR, MUC1, MVD, MVK, MYO18A, NAA80, NAMPT, NANP,
NAT9, NCKAP1, NCOA5, NEK10, NEU1, NHERF1, NME7, NPC1, NPC1L1, NR1D1, NR3C2, NRSN2, NSDHL, NTAQ1, NUDT2, OIP5-AS1, OLMALINC, ORAI3, OVCA2, P2RX6P, PABPN1, PAF1, PAK4, PALB2, PANK1,
PANK3, PASK, PCK1, PCSK1N, PCSK9, PCYT2, PDIA6, PDP2, PEG3, PFKFB2, PGD, PGP, PGRMC1, PHF14, PHTF2, PI4K2A, PIK3R3, PIKFYVE, PIM2, PIN1, PIP4P1, PKNOX1, PLA2G6, PLD6, PNPLA3,
PODNL1, POFUT2, POGLUT2, POLD2, POLL, PPAN, PPAN-P2RY11, PPIA, PPP1R7, PREPL, PRMT5, PTP4A1, PTPN1, PTRH2, QPRT, RAB11FIP2, RAB36, RAB40B, RAB4B, RAB4B-EGLN2, RAB5B, RALB, RALBP1, RANBP10, RBM39,
RDH11, RFC5, RFX1, RFX2, RFX7, RHPN1, RNF40, RNF5P1, RNMT, RPL36AL, RRAGC, RSPH1, RSPH14, RTN4, RUNDC1, SC5D, SCD, SDCBP, SELENOI, SEMA4G, SEPTIN10, SERPINA1, SGK2, SHMT2, SIK1,
SIK3, SKAP2, SLC12A4, SLC16A13, SLC19A2, SLC20A1, SLC25A1, SLC25A3, SLC25A33, SLC25A36, SLC25A40, SLC25A44, SLC38A12, SLC71A1, SLCO4C1, SMAD2, SMG7, SMG7-AS1, SNAI3-AS1, SNORD105, SNORD4B, SNRPD3, SNRPF, SNX33, SOWAHC,
SOX9, SP2, SP5, SPAG16, SPATA2L, SQLE, SREBF2, SRSF2, STARD4, STK11IP, SYNGAP1, TADA2B, TASP1, TBC1D17, TDRKH, TECR, TEKT1, TF, THAP10, THOC6, TIGD4, TIMM10B, TKT, TLCD1, TM7SF2,
TMEM135, TMEM14C, TMEM170B, TMEM41B, TMEM53, TMEM60, TMEM9, TMEM97, TMX4, TNFRSF10B, TOR2A, TOR3A, TP53BP1, TP53INP1, TP53INP2, TRAPPC2L, TRAPPC6A, TRIM11, TRIT1, TSNAXIP1, TTC23L, TTLL5, TUBE1, TULP3, TXNDC9,
U2AF2, UBE2O, UBE4B, UBQLN1, UCP2, UGDH, USP32, VMP1, VPS37C, WBP2, WDR35, WDR54, WIPI1, YOD1, YPEL2, YWHAQ, ZBBX, ZBTB40, ZC3H7A, ZFP36L2, ZIM2, ZNF286A, ZNF446, ZNF497, ZNF526,
ZNF556, ZNF669, ZNF76, ZNF77, ZNF775, ZNF789, ZSWIM1
